Organism: Mus musculus
Source: RegNetwork

Targets (2):
Fos, Atf7ip

Regulator: Atf7 (activating transcription factor 7)
